GO term: aflatoxin metabolic process
Species: Rattus norvegicus
Database: Gene Ontology annotations
Description: The chemical reactions and pathways involving aflatoxin, a fungal metabolite found as a contaminant in moldy grains that induces liver cancer. Aflatoxin induces a G to T transversion at codon 249 of p53, leading to its inactivation. Aflatoxin is converted to a chemical carcinogen by P450.
Identifier: GO:0046222
Synonyms: aflatoxin metabolism
Parent terms: is a mycotoxin metabolic process
Child terms with annotated genes: aflatoxin catabolic process (4)
Aspect: biological process
Evidence codes: IDA direct assay; IEA electronic annotation; ISO sequence orthology

Genes annotated directly (3):
- Akr7a3 (aldo-keto reductase family 7 member A3): involved in, IDA PMID:8234296
- Cyp2ac1 (cytochrome P450, family 2, subfamily ac, polypeptide 1): involved in, IEA
- Cyp2w1 (cytochrome P450, family 2, subfamily w, polypeptide 1): involved in, IEA; ISO

Further genes annotated to more specific terms (3):
- Nfe2l2 (NFE2 like bZIP transcription factor 2)
- Gsta3 (glutathione S-transferase alpha 3)
- Akr7a2 (aldo-keto reductase family 7, member A2)
